# Chronic Multifocal Osteomyelitis

Organism: Homo sapiens
Source: Harmonizome dataset DisGeNET Gene-Disease Associations
Set type: disease
Association: gene-disease associations curated from genetic association studies
Measurement: genetic association by data aggregation from genome-wide association and other genetic association studies

Genes (33):
CCL5, PIGN, RIMS1, FBLIM1, RELCH, CPT1B, GLI3, BLOC1S4, LPIN2, IL1A, PTPN11, RAG1, RPE, FAM20C, CASP1, SLC37A2, CASP8, PAPPA, WRN, MAPK3, TLR4, PSTPIP2, IL1B, SYK, IL10,
IL33, NOD2, IL17B, SH3BP2, IL6, IL20, TNFRSF11A, SCARF2

Link: https://www.disgenet.org/browser/0/1/0/C0410422
